Organism: Xenopus laevis
Source: Gene Ontology annotations
Aspect: biological process
Evidence codes: IEA electronic annotation

Genes annotated directly (1):
- slc22a5.L (solute carrier family 22 member 5 L homeolog): acts upstream of or within, IEA

GO term: carnitine transport
The directed movement of carnitine into, out of or within a cell, or between cells, by means of some agent such as a transporter or pore. Carnitine is a compound that participates in the transfer of acyl groups across the inner mitochondrial membrane.
Identifier: GO:0015879
Synonyms: vitamin Bt transport
Parent terms: is a amino-acid betaine transport
